Organism: Danio rerio
Source: FishEnrichr library GO Molecular Function 2018
Set type: genes annotated to a Gene Ontology molecular function

Genes (12):
aoc1, aoc2, ccs, dbh, lacc1, moxd1, moxd1l, prnpa, sod1, sod3a, sod3b, zgc:63972

Set: copper ion binding (GO:0005507)
